Relations of Homo sapiens GRHL1 in curated interaction databases, through Pathway Commons

GRHL1 interacts with ACTBL2 (IntAct) [PMID 35013237]; ADAR (IntAct) [PMID 35013237]; ANKRD17 (IntAct) [PMID 35013237]; APTX (IntAct) [PMID 35013237]; AR (IntAct/BioGRID) [PMID 33640491]; ARID3B (IntAct) [PMID 35013237]; ASH2L (IntAct) [PMID 35013237]; BANF1 (IntAct) [PMID 35013237]; BAZ1A (IntAct) [PMID 35013237]; BEND3 (IntAct) [PMID 35013237]; BLM (IntAct) [PMID 35013237]; CBX3 (IntAct) [PMID 35013237]; CDK2AP1 (IntAct) [PMID 35013237]; CHD7 (IntAct) [PMID 35013237]; CPVL (IntAct) [PMID 35013237]; CRIPT (IntAct) [PMID 35013237]; CTBP1 (IntAct) [PMID 35013237]; CTBP2 (IntAct) [PMID 35013237]; CUX1 (IntAct) [PMID 35013237]; CWF19L2 (IntAct) [PMID 35013237]; DAP3 (IntAct) [PMID 35013237]; DDX47 (IntAct) [PMID 35013237]; DKC1 (IntAct) [PMID 35013237]; DLX2 (IntAct) [PMID 35013237]; DLX6 (IntAct) [PMID 35013237].
GRHL1 interacts with EDC4 (IntAct) [PMID 35013237]; EMD (IntAct) [PMID 35013237]; ERAL1 (IntAct) [PMID 35013237]; FANCM (IntAct) [PMID 35013237]; FUS (IntAct) [PMID 35013237]; GATA2 (IntAct) [PMID 35013237]; GATAD2A (IntAct) [PMID 35013237]; GRHL2 (IntAct/BioGRID) [PMID 12175488, 28514442, 33961781, 35013237]; GRHL3 (BioGRID/HPRD) [PMID 12549979]; H2BC10 (IntAct) [PMID 35013237]; H2BC4 (IntAct) [PMID 35013237]; H2BC6 (IntAct) [PMID 35013237]; H2BC7 (IntAct) [PMID 35013237]; H2BC8 (IntAct) [PMID 35013237]; HADHA (IntAct) [PMID 35013237]; HIC1 (IntAct) [PMID 35013237]; HIRA (IntAct) [PMID 35013237]; HMBOX1 (IntAct) [PMID 35013237]; HMG20B (IntAct) [PMID 35013237]; HOXA10 (IntAct) [PMID 35013237]; HSPA5 (IntAct) [PMID 35013237]; HSPA9 (IntAct) [PMID 35013237]; HSPD1 (IntAct) [PMID 35013237]; KDM1A (IntAct) [PMID 35013237]; KDM6A (IntAct) [PMID 35013237].
GRHL1 interacts with KIF2C (IntAct) [PMID 35013237]; KLF3 (IntAct) [PMID 35013237]; KLF4 (IntAct) [PMID 35013237]; KMT2C (IntAct) [PMID 35013237]; KMT2D (IntAct) [PMID 35013237]; KTN1 (IntAct) [PMID 35013237]; L3MBTL2 (IntAct) [PMID 35013237]; L3MBTL3 (IntAct) [PMID 35013237]; LATS1 (IntAct) [PMID 35013237]; LIG3 (IntAct) [PMID 35013237]; MAGT1 (IntAct) [PMID 35013237]; MAP7 (IntAct) [PMID 35013237]; MAZ (IntAct) [PMID 35013237]; MGST3 (IntAct) [PMID 35013237]; MINK1 (IntAct) [PMID 35013237]; MTA1 (IntAct) [PMID 35013237]; MYC (IntAct) [PMID 35013237]; NFXL1 (IntAct) [PMID 35013237]; NPM1 (IntAct) [PMID 35013237]; NR2C2 (IntAct) [PMID 35013237]; OGT (IntAct) [PMID 35013237]; PARP2 (IntAct) [PMID 35013237]; PBX1 (IntAct) [PMID 35013237]; PCBP1 (IntAct) [PMID 35013237]; PLEC (IntAct) [PMID 35013237].
GRHL1 interacts with POLG2 (IntAct) [PMID 35013237]; POLRMT (IntAct) [PMID 35013237]; POU3F2 (IntAct) [PMID 35013237]; POU3F3 (IntAct) [PMID 35013237]; PRDM10 (IntAct) [PMID 35013237]; RBBP5 (IntAct) [PMID 35013237]; RBPJ (IntAct) [PMID 35013237]; RCOR1 (IntAct) [PMID 35013237]; RNF2 (IntAct) [PMID 35013237]; RPA1 (IntAct) [PMID 35013237]; RPA3 (IntAct) [PMID 35013237]; RPL36 (IntAct) [PMID 35013237]; RPS4X (IntAct) [PMID 35013237]; RPS6 (IntAct) [PMID 35013237]; RREB1 (IntAct) [PMID 35013237]; RSBN1L (IntAct) [PMID 35013237]; RUNX1 (IntAct) [PMID 35013237]; RUVBL1 (IntAct) [PMID 35013237]; RUVBL2 (IntAct) [PMID 35013237]; SALL1 (IntAct) [PMID 35013237]; SAMD1 (IntAct) [PMID 35013237]; SATB2 (IntAct) [PMID 35013237]; SLC25A10 (IntAct) [PMID 35013237]; SLC25A11 (IntAct) [PMID 35013237]; SLC25A13 (IntAct) [PMID 35013237].
GRHL1 interacts with SLC25A3 (IntAct) [PMID 35013237]; SP3 (IntAct) [PMID 35013237]; SP4 (IntAct) [PMID 35013237]; SSBP1 (IntAct) [PMID 35013237]; SSR4 (IntAct) [PMID 35013237]; TCF7L2 (IntAct) [PMID 35013237]; TFCP2 (IntAct) [PMID 35013237]; TOP2A (IntAct) [PMID 35013237]; TOP2B (IntAct) [PMID 35013237]; TRMT1L (IntAct) [PMID 35013237]; TRPS1 (IntAct) [PMID 35013237]; TRRAP (IntAct) [PMID 35013237]; TTF2 (IntAct) [PMID 35013237]; TWNK (IntAct) [PMID 35013237]; UBP1 (IntAct) [PMID 35013237]; UTP3 (IntAct/BioGRID) [PMID 30021884]; WDR18 (IntAct) [PMID 35013237]; WDR43 (IntAct) [PMID 35013237]; WDR5 (IntAct) [PMID 35013237]; WRN (IntAct) [PMID 35013237]; XPO1 (IntAct) [PMID 35013237]; XRCC1 (IntAct) [PMID 35013237]; ZBTB10 (IntAct) [PMID 35013237]; ZBTB39 (IntAct) [PMID 35013237]; ZBTB7A (IntAct) [PMID 35013237].
GRHL1 interacts with ZC3HAV1 (IntAct) [PMID 35013237]; ZFHX4 (IntAct) [PMID 35013237]; ZFP64 (IntAct) [PMID 35013237]; ZKSCAN1 (IntAct) [PMID 35013237]; ZNF148 (IntAct) [PMID 35013237]; ZNF24 (IntAct) [PMID 35013237]; ZNF281 (IntAct) [PMID 35013237]; ZNF384 (IntAct) [PMID 35013237]; ZNF516 (IntAct) [PMID 35013237]; ZNF638 (IntAct) [PMID 35013237]; ZNF76 (IntAct/BioGRID) [PMID 28514442, 33961781]; ZSCAN21 (IntAct) [PMID 35013237].